omega-amidase activity
Xenopus laevis, Gene Ontology annotations

Catalysis of the reaction: a monoamide of a dicarboxylic acid + H2O = a dicarboxylate + NH4+. Substrates include 2-oxosuccinamate and 2-oxoglutaramate, which get converted to oxaloacetate and 2-oxoglutarate, respectively.

Identifier: GO:0050152
Synonyms: w-amidase activity
Parent terms: is a hydrolase activity, acting on carbon-nitrogen (but not peptide) bonds, in linear amides
Aspect: molecular function
Evidence codes: IEA electronic annotation

Genes annotated directly (1):
- nit2.S (nitrilase family member 2 S homeolog): enables, IEA
